Cell type: Granular cells, Brain
Species: Pan paniscus
Database: singleCellBase
Papers: Single-cell-resolution transcriptome map of Human, chimpanzee, bonobo, and macaque brains
Tissue: Brain

Markers, PMID 32424074 (11):
A2M, GAD1, GAD2, GJA1, MBP, MOBP, NEUROD1, PCP4, RELN, SLC17A7, TIAM1
